Gene set: Burkitts Lymphoma
Species: Homo sapiens
Database: Enrichr library MAGMA Drugs and Diseases
Set type: genes mapped to variants associated with a trait
Resource: https://github.com/nybell/drugsets/tree/main/DATA/GENESETS

Genes (10):
- CYP2B6 (cytochrome P450 family 2 subfamily B member 6)
- CYP3A5 (cytochrome P450 family 3 subfamily A member 5)
- CYP2A6 (cytochrome P450 family 2 subfamily A member 6)
- CYP3A4 (cytochrome P450 family 3 subfamily A member 4)
- CYP2C9 (cytochrome P450 family 2 subfamily C member 9)
- CYP2C18 (cytochrome P450 family 2 subfamily C member 18)
- CYP2C8 (cytochrome P450 family 2 subfamily C member 8)
- CYP2C19 (cytochrome P450 family 2 subfamily C member 19)
- CYP2D6 (cytochrome P450 family 2 subfamily D member 6 (gene/pseudogene))
- CYP3A7 (cytochrome P450 family 3 subfamily A member 7)
